HP_THIN_EYEBROW
Homo sapiens, MSigDB 2026.2.Hs, Human Phenotype Ontology

Thin eyebrow. Decreased diameter of eyebrow hairs. []

Exact source: HP:0045074

Members (33):
PEX1, SLC2A1, CRELD1, UBE3B, KREMEN1, PTBP1, MBTPS2, KDM4B, EPS8L3, TGDS, KAT6A, SPINK5, MT-TL2, STAG1, CDC45, SLC1A3, BCL11B, ATP1A3, CCNK, RNU4ATAC, EEFSEC, MDGA2, AASS, DHX30, RHOBTB2,
CACNA1A, AEBP1, SCN2A, PEX6, RBL2, ASXL3, ATP1A2, TRPS1
